Organism: Arabidopsis thaliana
Source: Gene Ontology annotations
Aspect: biological process
Evidence codes: IMP mutant phenotype

Genes annotated directly (1):
- emb1138 (DEAD box RNA helicase (RH3)): involved in, IMP PMID:40000658

Further genes annotated to more specific terms (1):
- EMB2770 (pre-mRNA splicing factor-like protein)

GO term: positive regulation of miRNA-mediated gene silencing
A process that activates or increases the frequency, rate or extent of gene silencing by a microRNA (miRNA).
Identifier: GO:2000637
Synonyms: positive regulation of gene silencing by miRNA; positive regulation of microRNA-mediated gene silencing
Parent terms: is a regulation of miRNA-mediated gene silencing; is a positive regulation of post-transcriptional gene silencing by RNA
Regulates: positively regulates miRNA-mediated post-transcriptional gene silencing
Child terms with annotated genes: positive regulation of miRNA processing (1)
